Organism: Homo sapiens
Source: Harmonizome dataset GeneRIF Biological Term Annotations
Set type: biological term
Association: gene-biological term associations from literature-supported statements describing functions of genes
Measurement: association by literature curation

Genes (12):
ODC1, CA2, SCO1, TOP2A, MAOB, VWF, PTGS2, IDO1, HVCN1, CYP3A4, CYP2D6, NTS

Set: atom
